# microtubule-based transport (GO:0099111)

Organism: Rattus norvegicus
Source: miEAA, GO Annotations indirect mature

microRNAs (1):
- rno-miR-1-3p
